Organism: Homo sapiens
Source: Human Phenotype Ontology gene annotations

Genes with this phenotype in their diseases (7):
- ATRX (ATRX chromatin remodeler): Neuroendocrine tumor of stomach (ORPHA:100075, occasional)
- CDKN1B (cyclin dependent kinase inhibitor 1B): Multiple endocrine neoplasia type 1 (ORPHA:652, frequent); Multiple endocrine neoplasia type 4 (ORPHA:276152, frequent)
- CDKN2B (cyclin dependent kinase inhibitor 2B): Multiple endocrine neoplasia type 1 (ORPHA:652, frequent)
- GCGR (glucagon receptor): GCGR-related hyperglucagonemia (ORPHA:438274)
- MEN1 (menin 1): Multiple endocrine neoplasia type 1 (ORPHA:652, frequent); Insulinoma (ORPHA:97279, frequent); multiple endocrine neoplasia type 1 (OMIM:131100)
- PIEZO2 (piezo type mechanosensitive ion channel component 2): Marden-Walker syndrome (OMIM:248700)
- YY1 (YY1 transcription factor): Insulinoma (ORPHA:97279, frequent)

Phenotype: Zollinger-Ellison syndrome
A condition in which there is increased production of gastrin by a gastrin-secreting tumor (usually located in the pancreas, duodenum, or abdominal lymph nodes) that stimulates the gastric mucosa to maximal activity, with consequent gastrointestinal mucosal ulceration.
Identifier: HP:0002044
Parent terms: is a Neoplasm of the gastrointestinal tract
